Organism: Homo sapiens
Source: Enrichr library BioPlex 2017
Set type: proteins that physically interact with the named protein or belong to its complex
Resource: http://bioplex.hms.harvard.edu/

Genes (18):
- ADAM32 (ADAM metallopeptidase domain 32)
- BSG (basigin (Ok blood group))
- CA14 (carbonic anhydrase 14)
- CDC16 (cell division cycle 16)
- CDH5 (cadherin 5)
- CEP290 (centrosomal protein 290)
- CSGALNACT2 (chondroitin sulfate N-acetylgalactosaminyltransferase 2)
- EPHA1 (EPH receptor A1)
- EXOC1 (exocyst complex component 1)
- FCGRT (Fc gamma receptor and transporter)
- LTBR (lymphotoxin beta receptor)
- NCAPH2 (non-SMC condensin II complex subunit H2)
- PCDHB11 (protocadherin beta 11)
- PEG10 (paternally expressed 10)
- RNF135 (ring finger protein 135)
- SCARA3 (scavenger receptor class A member 3)
- SIRT6 (sirtuin 6)
- SPINT2 (serine peptidase inhibitor, Kunitz type 2)

Gene list: IQCB1
